Relations of Homo sapiens SLC66A2 in MSigDB transcription factor motif sets, through Pathway Commons

SLC66A2 has its expression controlled by CREB1; E4F1.